Organism: Homo sapiens
Source: DSigDB
Evidence: ChEMBL activity

Targets (1):
- CYP1A2 (cytochrome P450 family 1 subfamily A member 2): AC50 10000.0 nM

Compound: phenacetin
